microRNA set: pentose biosynthetic process (GO:0019322)
Species: Rattus norvegicus
Database: miEAA, GO Annotations indirect mature

microRNAs (1):
- rno-miR-1-3p
